Organism: Arabidopsis thaliana
Source: Gene Ontology annotations
Aspect: biological process
Evidence codes: IBA biological aspect of ancestor; IEA electronic annotation; IMP mutant phenotype

Genes annotated directly (3):
- AT3G59780 (Rhodanese/Cell cycle control phosphatase superfamily protein): involved in, IEA
- CaS (calcium sensing receptor): acts upstream of or within, IMP PMID:18507772 | involved in, IMP PMID:21919914; IEA; IBA
- HSP81-3 (heat shock protein 81-3): acts upstream of or within, IMP PMID:20229063

Genes annotated directly: involved in, IBA (4):
AT5G61910 BON1 BON2 BON3

GO term: cellular response to calcium ion
Any process that results in a change in state or activity of a cell (in terms of movement, secretion, enzyme production, gene expression, etc.) as a result of a calcium ion stimulus.
Identifier: GO:0071277
Synonyms: cellular response to Ca2+ ion
Parent terms: is a response to calcium ion; is a cellular response to metal ion
